# CREB5 (cAMP responsive element binding protein 5)

Organism: Homo sapiens
Source: ChEA3, ARCHS4 co-expression library
Content: the 300 genes whose expression follows the factor's most closely across public RNA-seq samples

Co-expressed genes (300):
MXD1, VNN2, MNDA, FPR2, GCA, CXCR2, ADGRE3, P2RY13, TNFRSF10C, PROK2, TLR8, SIRPB1, RASSF2, FCGR3B, ITGB8, CEACAM3, CXCR1, GLT1D1, LRRK2, FFAR2, RASGRP4, NFAM1, FPR1, NCF2, CR1,
SSH2, SIRPB2, NAMPT, LILRB3, ADGRG3, FAM157A, TMEM154, LILRA6, TLR6, CSF3R, MYO1F, NIBAN1, NHSL2, TLR1, MMP25, MEGF9, MEFV, ZDHHC18, ATG16L2, HCG27, LILRA2, CLEC7A, TLR4, DYSF, NAIP,
SIGLEC5, ABTB1, NLRP12, JAML, LRRC25, PLXNC1, EVI2B, XPO6, STEAP4, HCK, FRAT2, CFP, IL17RA, INKA2, FGL2, ALPK1, BCL6, C5AR1, AQP9, CCR3, ARRB2, FRAT1, ALOX5, CYP4F3, GPM6B,
CTSS, HRH2, APOBEC3A, LILRA1, CPPED1, LILRA5, FGR, IL6R, NADK, PES1P2, NCF1B, SORL1, PTAFR, CYTH4, LYN, NLRC4, DENND3, NCF1, PTPRZ1, CHST15, SPI1, SLC12A9, MGAM, S100A9, RFX4,
ADGRE2, CLEC4E, WAS, SMAP2, DOK3, CSF2RBP1, QKI, ADAM8, RNF149, ITGAX, MSRB1, ADGRE5, TECPR2, SIGLEC14, NFIA, RIPOR2, PHF21A, FMNL1, FCGR3A, DPEP2, GLI3, MOB3A, IGSF6, PHOSPHO1, RNF24,
NCF1C, DENND5A, TXNIP, CLEC4D, SEC14L1, VNN3P, SMCHD1, R3HDM4, CFLAR, ICAM3, PADI4, NCF4, SECTM1, PLBD1, SLC25A37, MX2, KCNE3, LILRB2, IFITM2, FCN1, ITM2B, LITAF, RPL12, TET2, PREX1,
LIX1, PRG4, CSF2RB, RPS10, FOXG1, SCD5, WDFY3, PTN, CLEC12A, YPEL3, PILRA, CRTAC1, SLC12A6, APAF1, KMT2C, NTNG2, JAM2, TLR2, GMIP, BST1, TREM1, CMTM2, RPL10A, NBEAL2, TREML2,
SOX9, ANGPTL1, SELL, RPL29, CDON, OSCAR, FGD3, SLC45A4, NPAS3, MCTP2, SIGLEC9, FABP7, FCGR2C, SCRG1, SLC35F1, FLOT2, FBXL5, DDX60L, RPL27, LYST, BTF3, ARHGAP27, EIF5A, SLC24A4, ACSL1,
RAB31, AKNA, MPEG1, ARAP1, HLA-C, FYB1, ALPL, PTPRJ, DBI, NUMB, WIPF1, OR52K3P, HK3, FXYD6, MARCKS, PGLYRP1, CDH23, DOCK8, RARA, TIGD1, CCDC88B, MCL1, ARHGAP30, THEMIS2, RPS6,
RPL8, TRANK1, VASP, HCAR3, VCAN, SYT11, RPS17, RPL26, THBS4, NOD2, RAF1, S100A8, GLIPR2, NME2, LPAR2, C5AR2, MSL1, PLCB2, CD300LB, PIK3CD, MPPED2, GPSM3, ZBTB20, SLC6A6, NOTCH2NLA,
HCAR2, TFEB, SH3BP2, RPS3, LST1, ARHGAP25, NBPF10, IGF2R, SYNE2, RPSA, ZNF467, SLC1A3, OGFRL1, RPS23, SNCAIP, EFHD2, FOLR3, RPL7A, ADGRE1, GAB2, LFNG, REV3L, RPL18, INTU, SPAG9,
OLIG1, HLA-B, HNRNPAB, RPL14, LRRC4, NUAK2, OXER1, DTNA, MAP3K3, SOX6, ITGAM, MARCHF1, CLEC12B, RPS18, NBPF14, NOTCH2, PHB1, NR2E1, SCHIP1, EEF1B2, RPLP0, IQSEC1, PRMT1, ARHGAP26, PHYHIPL
